Organism: Mus musculus
Source: CellMarker 2.0
Tissue: Adipose tissue
Condition: normal

Marker genes (6):
- Adipoq (adiponectin, C1Q and collagen domain containing): experiment (PMID 29925944)
- Aoc3 (amine oxidase, copper containing 3): experiment (PMID 29925944)
- Cd36 (CD36 molecule): experiment (PMID 29925944)
- Cidec (cell death-inducing DFFA-like effector c): experiment (PMID 29925944)
- Fabp4 (fatty acid binding protein 4, adipocyte): experiment (PMID 29925944)
- Pparg (peroxisome proliferator activated receptor gamma): experiment (PMID 29925944)

Cell type: Adipogenic cell, Adipose tissue
Papers: A stromal cell population that inhibits adipogenesis in mammalian fat depots. Nature 2018 (PMID 29925944)
